auxotrophy (fatty acid)
Saccharomyces cerevisiae S288C, Saccharomyces Genome Database phenotype annotations

Parent terms: is a auxotrophy

Genes whose perturbation gives this phenotype (2):
- FAS1 (tetrafunctional fatty acid synthase subunit FAS1): null, classical genetics, 0.03% palmitic acid supports growth PMID:1735446; null, classical genetics, 0.03% myristic acid supports growth PMID:4598796
- FAS2 (trifunctional fatty acid synthase subunit FAS2): null, classical genetics, 0.03% palmitic acid supports growth PMID:1735446
